exosomal secretion
Canis lupus familiaris, Gene Ontology annotations

The process whereby a membrane-bounded vesicle is released into the extracellular region by fusion of the limiting endosomal membrane of a multivesicular body with the plasma membrane.

Identifier: GO:1990182
Synonyms: exosomal secretory pathway; extracellular vesicular exosome secretion; multi-vesicular body fusion with plasma membrane; secretion of exosome
Parent terms: is a exocytosis; is a establishment of vesicle localization; part of extracellular exosome biogenesis
Aspect: biological process
Evidence codes: IEA electronic annotation

Genes annotated directly (3):
- COPS5 (COP9 signalosome subunit 5): involved in, IEA
- RAB11A (RAB11A, member RAS oncogene family): involved in, IEA
- RAB27A (RAB27A, member RAS oncogene family): involved in, IEA
